oocyte maturation defect 14
Homo sapiens, GenCC gene-disease validity submissions

Identifier: MONDO:0859521

Genes (1):
- CDC20 (cell division cycle 20): strong (autosomal recessive, Labcorp Genetics (formerly Invitae)) PMID:20941357 PMID:32666501
